Phenotype: Ganglioneuroblastoma
Organism: Homo sapiens
Source: Human Phenotype Ontology gene annotations
Identifier: HP:0006747
Parent terms: is a Neuroblastoma

Genes with this phenotype in their diseases (7):
- BDNF (brain derived neurotrophic factor): Congenital central hypoventilation syndrome (ORPHA:661, occasional)
- EDN3 (endothelin 3): Congenital central hypoventilation syndrome (ORPHA:661, occasional)
- GDNF (glial cell derived neurotrophic factor): Congenital central hypoventilation syndrome (ORPHA:661, occasional)
- KIF1B (kinesin family member 1B): neuroblastoma, susceptibility to, 1 (OMIM:256700)
- LBX1 (ladybird homeobox 1): Congenital central hypoventilation syndrome (ORPHA:661, occasional)
- MYO1H (myosin IH): Congenital central hypoventilation syndrome (ORPHA:661, occasional)
- PHOX2B (paired like homeobox 2B): neuroblastoma, susceptibility to, 2 (OMIM:613013, 5%); Congenital central hypoventilation syndrome (ORPHA:661, occasional); Hirschsprung disease-ganglioneuroblastoma syndrome (ORPHA:2151, very frequent); 1 more
